ZSCAN12 (zinc finger and SCAN domain containing 12)
Homo sapiens, ChEA3 tissue library, lung

Content: genes co-expressed with the factor in samples of this tissue

Co-expressed genes (300):
ZNF772, ZNF684, GEMIN6, CRIPTO, ZNF561, ZBTB3, ZNF814, MRPL48, ATAD5, ZNF461, ATP5MF, DNAAF10, THOC5, ZNF234, ZNF713, ZNF850, ZNF616, ZNF8, FAM153CP, PTCD2, OLAH, LRRC49, SLC37A3, TRMT10B, ZNF426,
PGA3, NPAP1P2, SMIM8, ZNF829, ELP2, TMEM116, C5AR2, LRCH3, KCNG4, BDH1, UTP23, HACE1, RP11-176H8.1, RPP14, FAAP24, NMNAT1, ZNF7, ZBTB35, ZFP14, SPC24, TMEM78, MRI1, RP11-23E10.4, COL9A1, SNUPN,
RPUSD3, FAM161A, AARD, ZNF765, ABRAXAS1, LHFPL5, C17orf75, CRYGS, ZNF667, PCDHA9, PCDH11Y, GREB1, HINFP, GTF2IP7, NUFIP1, CCDC150, UTP6, NUDT6, LINC03042, ZNF789, MTO1, LA16C-431H6.6, C1orf167, ZNF43, UNGP1,
AC073065.3, GUSBP5, AC005154.7, ZNF544, FADS6, PTGR2, LRRD1, RP11-428G5.7, GJC1, GNAI3, ZNF419, CLNK, PSTK, TIMM23B, ARHGAP28, ZNF101, ZKSCAN1, MAPDA, ZSCAN25, EFCAB5, EIF2AK2, IZUMO2, TSPYL3, IRGQ, RP11-809N15.3,
ZNF549, RP11-44D5.1, CEP135, ZNF577, PCDH11X, ZNF329, KLK2, SVOP, DNAJC16, PLEKHD1, FRRS1L, CASQ1, UEVLD, ZNF264, SPATS2, RP1-99E18.2, SLC35G5, ZNF766, STEEP1, RPL21P119, FANCE, IRAK1BP1, ZNF557, WDR59, NFXL1,
ZNF490, APELA, CLDN19, ZGRF1, MYL10, TMEM145, SLC4A8, MPLKIP, SPIB, HOGA1, ATG14, SREK1IP1, ZNF876P, USP9YP3, AUNIP, ZNF587B, LYRM2, IL12RB1, MAST1, DAND5, SUN3, ANKRD26, ZDHHC24, ZNF714, NLRP8,
NANOS1, OGG1, TMEM191C, ZNF587, CFAP68, SERPINA10, USP48, ACBD7, LIPT1, LYPD5, ZNF891, POLR3K, RP11-820K3.3, BIVM, ZNF606, IZUMO1, ALG9, CTD-2192J16.17, SLC52A1, CA5A, GPR173, RNF157, C12orf43, XPNPEP3, MRPS31P5,
SLC60A2, DNLZ, KIAA1614, PCDHB16, UPB1, BTBD10P1, RCL1, GALNT9, RP11-648O15.1, C2orf81, ARHGAP42P5, ASZ1, ARL10, ZNF283, ZNF528, LYRM7, ASCC3, TTPAL, MTPAP, BRCA1, RHBG, DTWD1, RP11-804M7.1, BRIP1, NKAPD1,
SLC38A6, NACC2, HCAR1, ZNF785, PCDHGA6, CHAF1B, SLC29A4, CTC-539A10.7, ZMYM1, MYO18A, ZNF99, ZNF621, MMS22L, SLC19A4P, WDR12, ZNF85, MGA, XYLB, TFDP2, NIBAN3, ZNF252P, ZNF223, NAP1L6P, SLX4IP, HMGXB4,
IFT20, C9orf85, RPAIN, ZNF417, CTD-2521M24.4, TYW5, SFXN2, L3MBTL4, CATSPER2, ZNF630, ZNF543, PRR3, ZSCAN22, ZNF431, TASOR, RPL32P3, ZNF273, TCEAL3, AC004953.1, NME6, LINC02210, RP11-203F10.6, ZKSCAN7, CASP16P, ARSG,
ASB18, ZNF382, GTF2H2C, RP11-339B9.1, RNFT2, GHR, ZNF350, ZNF425, CNGA1, GOLGA8R, RPL21P66, MGC2752, SERBP1P1, CELP, RP11-58E21.1, RP11-624J6.2, DOCK8-AS1, NEDD8-MDP1, ZNF788P, C2orf92, INSYN1, FBXO43, ZNF568, CEP57L1, RPS15AP11,
PYGO1, TRUB2, MTRF1, GSDMA, AAMDC, RP11-111M22.2, ZNF639, POLR1C, OLA1P3, RP11-226E21.4, PPP1R37, C19orf25, SBF2, C19orf44, ACSM2B, PLA2G2C, WDR76, RP11-367G18.2, DNAJB7, PIGP, MOG, RP11-570L14.1, ZNF716, CEP89, PSMB7
